GO term: endoplasmic reticulum polarization
Species: Macaca mulatta
Database: Gene Ontology annotations
Description: The endoplasmic reticulum organization process that results in the structure of the endoplasmic reticulum being oriented in the cell. Endoplasmic reticulum polarization serves as a mechanism to compartmentalize cellular activities and to establish cell polarity.
Identifier: GO:0061163
Synonyms: ER polarization
Parent terms: is a endoplasmic reticulum organization
Aspect: biological process
Evidence codes: IEA electronic annotation

Genes annotated directly (1):
- SHTN1 (shootin 1): involved in, IEA
